Organism: Homo sapiens
Source: Harmonizome dataset GTEx Tissue-Specific Aging Signatures
Set type: tissue sample
Association: gene-tissue sample associations by differential expression of gene across tissue samples
Measurement: gene expression by RNA-seq

Increased expression (250):
IGHG2, IGLC3, IGKJ4, TNFSF13B, MPST, DEPDC1B, SCGN, LRRTM1, DHDH, TMEM176B, TMEM176A, TMTC4, TMT1B, TMT1A, CYB561D2, CD4, CD6, TMEM97, TMEM9B, TOLLIP, RTCB, MOSPD3, DNAJC6, CRYM, CRYZ,
CPPED1, TMEM141, TMEM144, TMEM147, TMEM14A, TMEM14C, RTN3, MCCC2, RUNDC3B, MAN1B1, TOB1, CROT, CORO1A, CRYL1, DNASE2, CYP4F12, SAMM50, RPUSD3, RPUSD1, TMEM218, CD74, RPS6KA1, MED11, MLST8, MDH1,
MDH2, CYP4A11, CPT1A, TMEM171, TMEM174, TMEM177, DCDC2, RPS19BP1, DAPP1, RPLP0, DLD, MPPE1, MOGAT3, CRAT, MAN1B1-DT, RSU1, TMEM106C, TMLHE, MIPEP, MIR503HG, COMMD4, COMMD1, COMMD9, COMMD8, DECR1,
DECR2, DNAJC30, TPRG1L, MGAM, DDC, MEGF11, MILIP, MIR3142HG, CTXND1, METTL27, CSTPP1, MICOS13, CRPPA, MRM2, DNAAF4, COPS9, MINDY1, MMUT, CPS1, TNFSF8, NDC80, CRACR2A, SCN7A, COG1, TMEM38A,
TMEM9, S1PR4, FAABTP, CXCL14, MRPL1, MRPL2, MRPL4, MAL, NDUFA10, SASH3, MRPL37, MRPL38, RPN2, CYC1, MAGIX, MFSD1, CST3, TUBA4B, LTF, LTB, TMEM119, DAD1, COPE, DDX11, SAA1,
TNFRSF19, CD69, TMEM59, SCFD2, CYSLTR1, MCAT, MPND, TMEM205, TMEM203, CD52, TMEM50A, CPA3, CREG1, MRAS, CYS1, COX6A2, CXCR4, MPV17L, SMYD2, CPQ, MANEA, TMEM109, MANSC1, TMEM179B, CUEDC2,
CSTA, TRAPPC12, COPS7A, DHDDS, TNF, LYG1, TMEM135, MCCD1, LYL1, TMEM169, LY9, CTSW, CTSZ, CTSD, CTSC, DAPL1, TPSAB1, MMAB, MPC2, TMEM254, CYP4A22-AS1, MB, DEFA6, DCTN3, MAPK4,
MAPK3, MRI1, MRPL12, MRPL11, COPS4, COPS6, TRAPPC4, TRAPPC1, DMRTA1, CTXN3, MAOB, MAT1A, MPDU1, MGST2, CD63, COQ6, COQ9, MRO, MMP28, MPG, MRPL28, MRPL23, MRPL20, MRPL27, MRPL24,
TP53TG1, MAP2K6, MPP1, COQ2, MGMT, CR2, RTN4IP1, MAD1L1, A1BG, MCOLN1, DDOST, MAGED2, MAGED1, TMEM82, COPG1, RUVBL2, COPZ2, TMEM125, TP53INP2, MACC1, DDX54, MMP16, TRAF3IP3, MAPK8IP1, TOMM40L,
CD8A, CYP2J2, MAN2B1, MAN2B2, MECR, DNAJC22, RUFY1, DHRS7B, MGST1, TNMD, TMEM88, TOMM22, CYP4B1, DCTPP1, DHTKD1, TMEM223, CD3E, CD3D, CSTB, TMEM52B, DBT, MANBA, MROH2A, CRELD2, MGST3

Decreased expression (250):
SLC50A1 VCPKMT ZCCHC3 ZCCHC9 SLC5A6 CCNB1IP1 VWA5B2 FAM86B3P SACK1B CEP63 XAF1 MLXIP THAP9 THAP5 RBBP6 MLLT11 JOSD1 RHOBTB3 MIR100HG RC3H1 MLLT6 CHORDC1 MPRIP MIER1 ZDBF2
CES1 KDM3A SLFNL1-AS1 COL4A6 SLFN11 JRKL NDST2 THUMPD3-AS1 MITD1 RGL3 MORF4L2-AS1 TDRD9 WDR5B FBXW7 KCNIP2 CIT SMIM3 KCNE5 KCNE4 MROH6 TGFB3 VAMP1 FBXO5 CEP290 TCF7L2
MICALL2 FRMD8 INTU MSS51 COL8A2 CHGB CHGA CNN1 CIITA FSD2 MID2 MSI2 UTP23 MIR200CHG MINDY2 RESF1 CNOT9 MIDEAS MTR TGIF1 USP6 YAP1 RASSF8-AS1 JRK CLDN11
CLDN12 CNNM4 TCIM FHIP2B CCN4 FRG1JP RHOXF1P3 RN7SKP16 MTATP6P1 MIR4453HG ZFHX2-AS1 MIR9-3HG MOSMO CCNP MTRFR WASHC1 INSYN2A WHRN RIC1 MTF2 CHEK2 MON1B THOC1 THOC2 CIRBP-AS1
CCNT2 FKRP TIFA SLCO4A1 RB1CC1 CCDC93 MTMR3 KCNG1 VN1R108P MOCOS WBP1L CFAP97 RLIM RGMB USP47 USP49 NBPF10 FAM95C THBS2 KAT6A KCND1 CCDC66 FBXO28 CLUHP3 CLIP1
FBXO32 CLASRP CNOT4 WDR5 KCTD20 CCDC186 MROH7 THAP9-AS1 SMG1P7 RBAK SLCO4A1-AS1 CHSY1 VPS53 VPS9D1-AS1 ITSN2 CNTNAP1 SLC6A16 FENDRR TFAP2E SRRM5 RNF112 UTP3 SLFNL1 MIR210HG CEP350
FHDC1 TIGD7 TIGD1 WFDC3 KCNQ1OT1 MTUS1 SLC45A4 MPHOSPH10 WDR19 NBPF26 INSL3 INSL6 RASA2 NDEL1 TEX29 TEX22 TDG FBXL19 CHST2 CHST1 RGS4 COL27A1 KATNBL1 RNF122 COL6A1
FBXO45 ZEB1 TEX14 KBTBD11-OT1 MOB3C TEAD2 RCE1 USP36 CLDN10-AS1 SLC4A7 COL9A1 TCOF1 REV3L CNOT6L CHRNA10 WHAMM RFPL3S ITPRIPL2 RAMP1 WAC FEM1B TRAF1 RDH10 FILIP1 TDRP
XPO1 ZFC3H1 ITIH2 INTS6 CLEC16A MPZ CHD2 CHD3 CHD1 RASSF2 RASSF1 CHD1L CFLAR MTCL1 KANSL1-AS1 FBXL12 REM2 WASH5P JAM2 FAR2P2 USP34 CEP70 ZXDC MMD CCNJ
WDR75 WNT2B RASGEF1A RASGEF1B COL11A2 MKLN1-AS ZHX2 WFIKKN1 USP37 FGF11 KCNJ11 RARRES2 JMJD1C MMP19 USPL1 CEP95 COL12A1 INPP5B FOXO6 TJAP1 MTRR FES ITPKA KCNJ14 CCDC9

Set: GTEx Kidney 20-29 vs 30-39
aging signature described by "GTEx [Tissue] [Background Age] vs [Sample Age]" (Genotype Tissue Expression)
